Phenotype: mitochondrial morphology: abnormal (ethanol | glucose)
Species: Saccharomyces cerevisiae S288C
Database: Saccharomyces Genome Database phenotype annotations
Parent terms: is a mitochondrial morphology: abnormal

Genes whose perturbation gives this phenotype (1):
- SYM1 (ethanol metabolism protein): null, classical genetics, organellar ballooning, flattening of cristae, accumulation of electron-dense particles PMID:20042463
